Organism: Candida albicans SC5314
Source: Gene Ontology annotations
Aspect: biological process
Evidence codes: IBA biological aspect of ancestor; IEA electronic annotation

Genes annotated directly (3):
- CAALFM_C302020WA (RNA-binding ribosome biosynthesis protein): involved in, IBA
- CAALFM_C403460CA (uncharacterized protein): involved in, IBA
- MUM2 (Mum2p): acts upstream of or within, IEA

GO term: regulation of alternative mRNA splicing, via spliceosome
Any process that modulates the frequency, rate or extent of alternative splicing of nuclear mRNAs.
Identifier: GO:0000381
Synonyms: regulation of alternative nuclear mRNA splicing, via spliceosome
Parent terms: is a regulation of mRNA splicing, via spliceosome
Regulates: regulates alternative mRNA splicing, via spliceosome
